Organism: Homo sapiens
Source: miEAA, miRTarBase mature

microRNAs (38):
- hsa-miR-548ad-5p
- hsa-miR-548ab
- hsa-miR-548c-5p
- hsa-miR-548j-5p
- hsa-miR-599
- hsa-miR-548w
- hsa-miR-548k
- hsa-miR-548ak
- hsa-miR-548ar-5p
- hsa-miR-548ay-5p
- hsa-miR-548h-5p
- hsa-miR-548l
- hsa-miR-548ae-5p
- hsa-miR-548a-5p
- hsa-miR-1233-3p
- hsa-miR-548d-5p
- hsa-miR-548bb-5p
- hsa-miR-559
- hsa-miR-548aq-5p
- hsa-miR-526b-5p
- hsa-miR-6807-5p
- hsa-miR-548i
- hsa-miR-3161
- hsa-miR-548am-5p
- hsa-miR-548av-5p
- hsa-miR-548o-5p
- hsa-miR-26b-5p
- hsa-miR-548b-5p
- hsa-miR-30c-5p
- hsa-miR-548y
- hsa-miR-5590-3p
- hsa-miR-8054
- hsa-miR-653-5p
- hsa-miR-142-5p
- hsa-miR-1225-3p
- hsa-miR-548ap-5p
- hsa-miR-548au-5p
- hsa-miR-548as-5p

microRNA set: SEM1
